# positive regulation of intestinal cholesterol absorption

Organism: Mus musculus
Source: Gene Ontology annotations
Aspect: biological process
Evidence codes: IDA direct assay; IMP mutant phenotype

Any process that activates or increases the frequency, rate or extent of uptake of cholesterol into the blood by absorption from the intestine.

Genes annotated directly (4):
- Cyp8b1 (cytochrome P450, family 8, subfamily b, polypeptide 1): involved in, IDA PMID:12393855
- Enpp7 (ectonucleotide pyrophosphatase/phosphodiesterase 7): involved in, IMP PMID:24650549
- Lpcat3 (lysophosphatidylcholine acyltransferase 3): involved in, IMP PMID:26833026
- Soat2 (sterol O-acyltransferase 2): involved in, IDA PMID:22045928

Identifier: GO:0045797
Synonyms: up regulation of cholesterol absorption; up-regulation of cholesterol absorption; upregulation of cholesterol absorption
Parent terms: is a regulation of intestinal cholesterol absorption; is a positive regulation of intestinal lipid absorption
Regulates: positively regulates intestinal cholesterol absorption
